Organism: Homo sapiens
Source: miEAA, GO Annotations indirect mature

microRNAs (1):
hsa-miR-26b-5p

microRNA set: seminiferous tubule development (GO:0072520)
